Set: impaired ovarian folliculogenesis
Species: Mus musculus (genes given as human orthologs)
Database: Harmonizome dataset MPO Gene-Phenotype Associations
Description: a block in the formation of the spherical ovum in the ovary (Mammalian Phenotype Ontology, MP_0001129)
Link: http://www.informatics.jax.org/searches/Phat.cgi?id=MP:0001129
Set type: phenotype
Association: gene-phenotype associations from phenotyping studies of knockout mice
Measurement: association by various assays depending on phenotype

Genes (37):
- BMP15 (bone morphogenetic protein 15)
- CCDC169-SOHLH2 (CCDC169-SOHLH2 readthrough)
- CEBPB (CCAAT enhancer binding protein beta)
- CGA (glycoprotein hormones, alpha polypeptide)
- CYP19A1 (cytochrome P450 family 19 subfamily A member 1)
- ESR1 (estrogen receptor 1)
- ESR2 (estrogen receptor 2)
- FADS2 (fatty acid desaturase 2)
- FANCC (FA complementation group C)
- FANCL (FA complementation group L)
- FOXC1 (forkhead box C1)
- FOXL2 (forkhead box L2)
- FOXO3 (forkhead box O3)
- FSHB (follicle stimulating hormone subunit beta)
- FSHR (follicle stimulating hormone receptor)
- GHR (growth hormone receptor)
- GJA1 (gap junction protein alpha 1)
- GJA4 (gap junction protein alpha 4)
- GNRH1 (gonadotropin releasing hormone 1)
- GNRHR (gonadotropin releasing hormone receptor)
- IMMP2L (inner mitochondrial membrane peptidase subunit 2)
- IRS2 (insulin receptor substrate 2)
- KIT (KIT proto-oncogene, receptor tyrosine kinase)
- KITLG (KIT ligand)
- LATS1 (large tumor suppressor kinase 1)
- LFNG (LFNG O-fucosylpeptide 3-beta-N-acetylglucosaminyltransferase)
- LHCGR (luteinizing hormone/choriogonadotropin receptor)
- NHLH2 (nescient helix-loop-helix 2)
- NOBOX (NOBOX oogenesis homeobox)
- NTRK2 (neurotrophic receptor tyrosine kinase 2)
- SAFB (scaffold attachment factor B)
- SOD1 (superoxide dismutase 1)
- SPO11 (SPO11 initiator of meiotic double strand breaks)
- TAF4B (TATA-box binding protein associated factor 4b)
- TBPL2 (TATA-box binding protein like 2)
- TRIP13 (thyroid hormone receptor interactor 13)
- YBX2 (Y-box binding protein 2)
